Organism: Homo sapiens
Source: Harmonizome dataset HMDB Metabolites of Enzymes
Set type: metabolite
Association: protein-metabolite associations by manual literature curation
Measurement: association by literature curation

Genes (34):
APOA1 APOA4 APOA5 APOB APOC3 APOE CD36 CEL CES1 CETP CPT1A CPT1B CPT2 DGAT1 DGAT2 LIPA LIPC LIPE LIPF LIPG LPL MGLL MOGAT1 MOGAT2 MOGAT3
MTTP P4HB PLB1 PNLIP PNLIPRP1 PNLIPRP2 PNPLA3 PNPLA4 SLC27A1

Gene set: TG(22:5(7Z,10Z,13Z,16Z,19Z)/22:6(4Z,7Z,10Z,13Z,16Z,19Z)/22:6(4Z,7Z,10Z,13Z,16Z,19Z))
Link: http://www.hmdb.ca/metabolites/HMDB55889
